Transcription factor: ZNF800 (zinc finger protein 800)
Species: Homo sapiens
Database: ChEA3 tissue library, breast
Content: genes co-expressed with the factor in samples of this tissue

Co-expressed genes (300):
RPL7P14, RPS3AP39, UBE3D, RBPJP7, RP4-533D7.3, WDR70, AC074367.1, RP11-235D19.2, RP11-81A1.3, RP11-270B14.1, GRM8, RP11-140I16.2, RPL19P1, HNRNPKP3, PCNPP2, TSEN15P1, CASP1P1, FAM43B, CTD-2151A2.2, RP11-168P6.2, ELK1P1, AIFM1P1, RP11-366M4.12, OR8B10P, OR4U1P,
VN1R6P, RP11-208C17.4, CTBP2P5, GAPDHP57, OR2W6P, RP11-172C16.5, STATH, TEP1, MEP1B, SNRPCP6, RP11-544A12.5, UBE2DNL, IQSEC3P1, RP11-552J9.6, RP13-177J6.1, RP13-177J6.2, RP11-700E23.3, SPHAR, USP17L19, RP11-263I1.1, LRP4, AC073464.4, CROCCP5, OR8B3, DRP2,
RP11-548K12.9, CLRN1, MTCYBP15, PIGFP3, EVPLL, MTND4P19, BRDTP1, SPATA31A5, CARINH, RP11-359H3.4, IGHV3OR16-15, RP11-375A20.1, RPS27P1, RP11-323I15.3, RP11-235E17.5, AC007064.25, RP11-434D2.11, OR7E145P, OR5B1P, CUL4AP1, CDCA4P3, IZUMO3, RP11-170L3.6, MTND6P7, RP11-34H11.6,
MTCYBP27, TBC1D3P4, YBX1P8, GDPD3, RP11-134G8.2, TSBP1, H3P44, OFD1P6Y, ANKMY1, CNN2P8, AC004911.2, AC084121.17, CORO2B, FBXO11, RP11-15H7.2, CNN2P6, RPL7P53, MPST, RBPJP2, FKBP4P1, SGF29, SAXO5, RP11-652G5.1, TRIM51HP, RPL23AP84,
RP11-638I8.1, TRBV6-8, RP11-174O3.4, ZFYVE19, OR5B15P, MYO1A, RP11-498D10.8, PRM1, RP11-84O12.2, RP11-1348G14.7, GRK7, RWDD2A, DMRTC2, AK3P4, RP11-562A8.1, LYZL4, GAGE12C, GAGE12D, CH17-38B12.4, NTF6A, IKZF4, CTC-559E9.12, ASS1P5, NEDD9, MEX3C,
C19orf81, CMA1, LNPEP, UBE2G1, SLC10A3, TBC1D3P3, ZMYND19P1, SEC14L4, IAPP, RP11-101E19.8, RP11-40G16.1, OR2B8, LIPI, OR8B2, ITGAD, RP11-159H22.1, CASP1P2, RPS7P5, RP11-702C7.1, RP4-604G5.3, CTD-2089O24.2, RP11-665E10.1, OR9A3P, HSPA8P16, DCLK3,
RPL23AP45, BTF3P6, RBPJP6, TSPAN16, TPMT, MAPK6P4, BPIFA3, FHL5, GXYLT1P5, MTND6P15, CTNNA1P1, RPL7P48, UBR3, RP11-198M15.1, RPS17P14, SHC1P2, HLA-W, HNRNPA1P42, RP11-158O16.1, EDDM3A, USP41P, RP13-672B3.2, PDCL, RNF121, CYP4F60P,
RFT1, RP11-434D2.8, PTPN4, TMEM161B, RP13-383K5.4, PRAC2, RDM1, GAN, ZNF285CP, FBXO5, CYP4F32P, TOMM20P4, PACRG, RP11-254G11.1, ZNF72BP, RPL7P15, IGKV3D-31, RPL3P2, NUAK2, RP5-837I24.5, CD33, ANKRD60, DIRAS2, RP11-305L7.5, DIPK2A,
ZDHHC23, FGD4, SEPSECS, PCCA, DMRT2, PRAMEF36P, AKT2, AP000687.1, NSUN5, THUMPD1, CCR6, CR1, RP11-532L16.1, SP4, AC074019.2, GPR149, RP11-434D2.10, LINC00431, HNRNPA1P50, PCDHAC1, TRBV6-3, ABC7-42404400C24.1, MTND6P12, FRRS1L, RP11-310N16.1,
TAGLN2, ZNF565, AOX2P, CTC-470C15.1, RPL21P111, TRBV25-1, ECT2L, RAB21, DRICH1, ABHD12, PRPSAP1, IMMP1L, RP11-369K16.1, RPL7P16, RP11-220I1.4, XXBAC-BPG248L24.12, RPL23AP76, ZNF564, ZNF644, PRDM4, CUX1, RP11-113D6.10, AC004129.9, RP11-73E6.2, PPBPP1,
INTS4, SRFBP1, SLC13A2, ZNF75BP, OR2H1, SHLD1, TOMM20P3, PRSS37, MAP3K2, PTPRC, HELQ, NME7, TPTE2P1, PNPLA8, RPL7P36, RP11-754I20.3, USP8, MKLN1, PRR14, RPL21P119, HPS4, ORC1, ATR, IL23R, RPL23AP24,
RLF, CMTM1, VPS33B, LSM14A, ZNF845, GRPEL2, KLRC1, ARHGAP28, CLCN2, DPEP2, ZNF654, RP11-107K17.2, G2E3, YAF2, RANBP2, BLTP3B, PGM3, CYP2C19, USP38, ZPR1P1, ZNF550, RP11-613M10.9, GPX6, RPL21P120, CTC-479C5.12
